Organism: Danio rerio
Source: FishEnrichr library Anatomy GeneRIF
Set type: genes linked to the term through PubMed papers that mention both

Genes (12):
- bcl6aa (BCL6 transcription repressor aa)
- gdf6a (growth differentiation factor 6a)
- ihha (Indian hedgehog signaling molecule a)
- ihhb (Indian hedgehog signaling molecule b)
- sfrp1a (secreted frizzled-related protein 1a)
- sfrp5 (secreted frizzled-related protein 5)
- shha (sonic hedgehog signaling molecule a)
- sox11a (SRY-box transcription factor 11a)
- sox4a (SRY-box transcription factor 4a)
- wwtr1 (WW domain containing transcription regulator 1)
- yap1 (Yes1 associated transcriptional regulator)
- zic2a (zic family member 2 (odd-paired homolog, Drosophila), a)

Set: optic fissure
